Organism: Mus musculus
Source: miEAA, miRTarBase mature

microRNAs (3):
mmu-miR-466i-3p, mmu-miR-494-3p, mmu-miR-504-5p

microRNA set: Dpm1
